# SNU1196 BILIARY TRACT

Organism: Homo sapiens
Source: Enrichr library Cancer Cell Line Encyclopedia
Set type: genes highly expressed in a cancer cell line relative to other lines
Resource: https://portals.broadinstitute.org/ccle/home

Genes (81):
B3GALT5-AS1, KLK6, MED21, KCNE3, PRDM16, TOMM6, BYSL, KCNJ1, TNK2, LOC100127888, KCNC3, C6orf132, KCNB2, LTO1, FOXJ1, VWA1, FOXP4, MRPS10, SLC20A2, TAF8, MED20, S100A5, PPP2R5D, GUCA1B, YARS1,
TLX1, SCAF1, BICRAL, LOC404266, TBCC, KAT6A, RRP36, KLHL18, OSR1, AURKAIP1, C15orf62, UBR2, MDFI, DRC2, LOC100507319, AAGAB, CCND3, NOTUM, FRS3, ATAD3B, NIPAL4, LMTK3, AQP5, TNS4, KRAS,
TNFRSF18, ARF6, GOSR1, DNAI7, ITPK1, BCAR4, INTS11, RDH12, LINC00261, LOC100505730, WNT11, CFAP126, MRPS35, LY6D, POMK, LOC100133311, CUL7, FOXA3, KLK5, GJC2, ZNF497, ETFRF1, TRERF1, FIBCD1, LOC100130992,
CNPY3, KLK7, NT5DC4, INTS14, TRMT61A, GPR55
